Organism: Mus musculus
Source: singleCellBase
Tissue: Gland

Markers, PMID 29158510 (1):
- Cd55 (CD55 molecule, decay accelerating factor for complement)

Markers, PMID 29225342 (8):
- Cited1 (Cbp/p300-interacting transactivator with Glu/Asp-rich carboxy-terminal domain 1)
- Kit (Kit proto-oncogene receptor tyrosine kinase)
- Prlr (prolactin receptor)
- Cd14 (CD14 antigen)
- Pgr (progesterone receptor)
- Aldh1a3 (aldehyde dehydrogenase family 1, subfamily A3)
- Esr1 (estrogen receptor 1 (alpha))
- S100a6 (S100 calcium binding protein A6 (calcyclin))

Markers, PMID 29225342 (7):
Aldh1a3, Lalba, Kit, Wap, Cd14, Csn2, Glycam1

Cell type: Progenitor cells, Gland
Subtypes: Early progenitor cells; Hormone sensing progenitors; Progenitor alveolar cells
Papers: Construction of developmental lineage relationships in the Mouse mammary gland by single-cell RNA profiling | Differentiation dynamics of mammary epithelial cells revealed by single-cell RNA sequencing
